# strabismus

Organism: Homo sapiens
Source: Harmonizome dataset GeneRIF Biological Term Annotations
Set type: biological term
Association: gene-biological term associations from literature-supported statements describing functions of genes
Measurement: association by literature curation

Genes (14):
- CHN1 (chimerin 1)
- DNM2 (dynamin 2)
- ECEL1 (endothelin converting enzyme like 1)
- FGFR3 (fibroblast growth factor receptor 3)
- HOXB1 (homeobox B1)
- KIF21A (kinesin family member 21A)
- MEF2C (myocyte enhancer factor 2C)
- MMP2 (matrix metallopeptidase 2)
- PHOX2A (paired like homeobox 2A)
- PRICKLE1 (prickle planar cell polarity protein 1)
- TIMP1 (TIMP metallopeptidase inhibitor 1)
- TIMP2 (TIMP metallopeptidase inhibitor 2)
- TWIST1 (twist family bHLH transcription factor 1)
- VANGL1 (VANGL planar cell polarity protein 1)
